Compounds and their targets, Probes & Drugs
Organism: Homo sapiens

PD183022: GRM5 (cellular pActivity 5.38)
A-850002: GRM5 (cellular pActivity 5.39); GRM1 (allosteric modulator; biochemical pActivity 7.37; cellular pActivity 7.37)
PD186802: GRM5 (cellular pActivity 5.41)
PD120931: GRM5 (cellular pActivity 5.45)
PD218095: GRM5 (cellular pActivity 5.45)
PD180565: GRM5 (cellular pActivity 5.47)
PD218260: GRM5 (cellular pActivity 5.47)
PD180397: GRM5 (cellular pActivity 5.48)
PD178167: GRM5 (cellular pActivity 5.51)
PD181341: GRM5 (cellular pActivity 5.52)
PD181591: GRM5 (cellular pActivity 5.53)
PD180447: GRM5 (cellular pActivity 5.54)
[18F]MK-1312: GRM5 (cellular pActivity 5.55); GRM1 (allosteric modulator; biochemical pActivity 8.44; cellular pActivity 8.44)
PD183155: GRM5 (cellular pActivity 5.57)
PD180401: GRM5 (cellular pActivity 5.58)
PD226074: GRM5 (cellular pActivity 5.64)
[18F]FPIT: GRM5 (cellular pActivity 5.64); GRM1 (allosteric modulator; biochemical pActivity 8.27; cellular pActivity 8.26)
PD216972: GRM5 (cellular pActivity 5.65)
PD181340: GRM5 (cellular pActivity 5.67)
PD120967: GRM5 (cellular pActivity 5.7)
PD182867: GRM5 (cellular pActivity 5.71)
PD187137: GRM5 (cellular pActivity 5.72)
PD180218: GRM5 (cellular pActivity 5.74)
PD180663: GRM5 (cellular pActivity 5.74)
PD183037: GRM5 (cellular pActivity 5.75)
PD186811: GRM5 (cellular pActivity 5.75)
JY-2: GRM5 (cellular pActivity 5.77)
PD181392: GRM5 (cellular pActivity 5.8)
PD186853: GRM5 (cellular pActivity 5.82)
PD180987: GRM5 (cellular pActivity 5.86)
PD182917: GRM5 (cellular pActivity 5.87)
PD217944: GRM5 (cellular pActivity 5.89)
PD183162: GRM5 (cellular pActivity 5.9)
PD181155: GRM5 (cellular pActivity 5.91)
PD181344: GRM5 (cellular pActivity 5.92)
PD186715: GRM5 (cellular pActivity 5.93)
WAY-654220: GRM5 (cellular pActivity 5.98)
PD180355: GRM5 (cellular pActivity 5.98)
PD181152: GRM5 (cellular pActivity 6.0)
PD182467: GRM5 (cellular pActivity 6.02)
